Organism: Homo sapiens
Source: Gene Ontology annotations
Aspect: biological process
Evidence codes: IDA direct assay

Genes annotated directly (3):
- MTRFR: involved in, IDA PMID:33243891
- MTRES1: involved in, IDA PMID:33243891
- MRPL58 (mitochondrial ribosomal protein L58): involved in, IDA PMID:33878294

GO term: rescue of stalled mitochondrial ribosome
A process of mitochondrial translational elongation that takes place when a mitochondrial ribosome has stalled during translation, and results in freeing the ribosome from the stalled translation complex.
Identifier: GO:7770016
Parent terms: is a mitochondrial translational elongation; is a rescue of stalled cytosolic ribosome
